GOBP_GLUTAMATE_FAMILY_AMINO_ACID_BIOSYNTHETIC_PROCESS
Homo sapiens, MSigDB 2026.2.Hs, GO biological process

glutamate family amino acid biosynthetic process

Exact source: GO:0009084

Members (19):
FOLH1B, ATCAY, GOT1, OTC, CLN3, ASS1, GLUD1, GLUL, NAGS, GLUD2, FOLH1, OAT, GLS, PYCR2, ALDH18A1, PYCR3, PYCR1, NOXRED1, ASL
